Disease: progressive myoclonus epilepsy 8
Species: Saccharomyces cerevisiae S288C
Database: Alliance of Genome Resources disease annotations
Description: A progressive myoclonus epilepsy characterized by childhood to adolescent-onset of action myoclonus, generalized tonic-clonic seizures, and slowly progressive, moderate to severe cognitive impairment that has material basis in homozygous or compound heterozygous mutation in CERS1 on chromosome 19p13.11.
Identifier: DOID:0111451
Synonyms: EMP8; EPM8; PME type 8; progressive myoclonic epilepsy 8; progressive myoclonic epilepsy due to CERS1 deficiency; progressive myoclonic epilepsy type 8
Parent terms: is a autosomal recessive disease; is a progressive myoclonus epilepsy
Evidence codes: IEA electronic annotation

Associated genes (1):
- LAC1 (sphingosine N-acyltransferase LAC1): implicated via orthology, IEA based on CERS1 (Hsa)
